Organism: Mus musculus
Source: Enrichr library MGI Mammalian Phenotype Level 4 2024
Set type: genes associated with a phenotype
Resource: http://www.informatics.jax.org/

Genes (10):
- Prkab2 (protein kinase, AMP-activated, beta 2 non-catalytic subunit)
- Gnas (GNAS complex locus)
- Ppara (peroxisome proliferator activated receptor alpha)
- Rarres2 (retinoic acid receptor responder (tazarotene induced) 2)
- Ppp1r3c (protein phosphatase 1, regulatory subunit 3C)
- Nr1h2 (nuclear receptor subfamily 1, group H, member 2)
- Tbc1d4 (TBC1 domain family, member 4)
- Degs1 (delta 4-desaturase, sphingolipid 1)
- Tnks (tankyrase, TRF1-interacting ankyrin-related ADP-ribose polymerase)
- Gatm (glycine amidinotransferase (L-arginine:glycine amidinotransferase))

Set: Increased Muscle Cell Glucose Uptake MP:0030021
